Transcription factor: HIRA (histone cell cycle regulator)
Species: Homo sapiens
Database: TransmiR v3, ChIP-seq

Level 1: binding at a predicted promoter (22):
- hsa-mir-10396a
- hsa-mir-10401
- hsa-mir-1185-1
- hsa-mir-12136
- hsa-mir-300
- hsa-mir-3159
- hsa-mir-3648-1
- hsa-mir-3648-2
- hsa-mir-376a-1
- hsa-mir-376a-2
- hsa-mir-376b
- hsa-mir-376c
- hsa-mir-4278
- hsa-mir-4477a
- hsa-mir-4521
- hsa-mir-486-1
- hsa-mir-654
- hsa-mir-661
- hsa-mir-6716
- hsa-mir-6724-1
- hsa-mir-6724-3
- hsa-mir-6764

Level 2: binding at a promoter supported by high-throughput data (1):
- hsa-mir-4485
